Organism: Homo sapiens
Source: GenCC gene-disease validity submissions

Genes (1):
- RANBP2 (RAN binding protein 2): moderate (autosomal dominant, ClinGen) PMID:19118815 PMID:19811512; strong (autosomal dominant, Labcorp Genetics (formerly Invitae)) PMID:19118815 PMID:19811512; definitive (autosomal dominant, G2P) PMID:17069463 PMID:19118815; strong (autosomal dominant, PanelApp Australia) PMID:19118815 PMID:25128471; 1 more

Disease: familial acute necrotizing encephalopathy
Identifier: MONDO:0011953
